Organism: Mus musculus
Source: miEAA, GO Annotations indirect mature

microRNAs (1):
mmu-let-7b-5p

microRNA set: heme transmembrane transport (GO:0035351)
